N-succinylarginine dihydrolase activity
Escherichia coli K-12, Gene Ontology annotations

Catalysis of the reaction: N(2)-succinyl-L-arginine + 2 H2O + 2 H+ = N(2)-succinyl-L-ornithine + CO2 + 2 NH4.

Identifier: GO:0009015
Synonyms: arginine succinylhydrolase activity; N2-succinyl-L-arginine iminohydrolase (decarboxylating); N2-succinylarginine dihydrolase activity; succinylarginine dihydrolase activity
Parent terms: is a hydrolase activity, acting on carbon-nitrogen (but not peptide) bonds, in linear amidines
Aspect: molecular function
Evidence codes: IBA biological aspect of ancestor; IDA direct assay; IEA electronic annotation

Genes annotated directly (2):
- astA (arginine N-succinyltransferase): enables, IBA
- astB (N-succinylarginine dihydrolase): enables, IDA PMID:15703173; IEA; IBA
